# ZNF565 (zinc finger protein 565)

Organism: Homo sapiens
Source: ChEA3 tissue library, adipose
Content: genes co-expressed with the factor in samples of this tissue

Co-expressed genes (300):
KBTBD6, AASDH, MKRN2, FASTKD2, YME1L1, PIGN, MSANTD4, ZNF229, MTFR1, SEC23A, RARS1, GTPBP8, ZNF132, ZNF416, IBTK, TMEM184C, C6orf120, LZIC, GTF2H3, KIAA1586, CAND1, POLR2B, DDX20, ANKRD13C, DCAF13,
RAB3GAP1, PPAT, FKTN, ZNF17, ZNF214, INTS13, SSR1, SPRTN, ABCE1, ZNF616, COPB1, CCDC43, ZNF286A, RLIG1, FAF2, USO1, DNAAF2, ZNF45, UTP23, MFAP3, TIPRL, CCNG1, ZNF613, WDCP, THG1L,
ASCC3, TMTC3, SKIC3, SMIM13, TMEM117, PIGK, GZF1, DPY19L1, MAGT1, NCAM2, SPTY2D1, PUS3, WARS2, GRSF1, SMG8, HARBI1, STYX, NANP, ZUP1, EDEM3, SLC30A9, MIB1, DNAI3, ZKSCAN5, GTF3C4,
COIL, CARNMT1, RAP1GDS1, SLC30A6, SPATA31H1, DHX29, RANBP6, SPATA18, NUDT4B, NUDT4P2, ZNF280C, ELP2, NSUN3, ZSCAN23, ZBED8L, SEC31A, EIF2S1, TMX2P1, POLH, RIMOC1, ZNF485, TAF2, TTC27, ZNF35, ULBP3,
ALG2, FAS, TRIM61, TMED10, YIPF5, ZW10, GTPBP4, LNP1, RADX, IL17RB, FSBP, ZNF184, ZNF614, AP4E1, SFXN1, ZNF425, MINPP1, MRPS30, SLC39A9, NOC3L, COPB2, DHX32, PTCD2, ZNF239, EPRS1,
SRPRB, TRIM23, TNPO1, ZNF79, ERCC8, TRIM37, EXOC8, TGS1, TP53RK, BZW1P2, TRMT10C, ZNF287, DDX31, ZNF260, GATC, SMU1, MRPL30, KLHL9, GPC6, MAPK6, ZNF607, ZNF597, PRRC1, TASOR2, POLR3B,
TIGAR, OMA1, ZNF627, EFR3A, TMEM39A, FBXO28, METAP1, RPF2, ARMCX5, IARS1, PRORP, SHLD3, PTPDC1, GTF2E1, NIPA2, GSR, TWSG1, MED20, TFB2M, NIP7, COA7, PEX12, USP46, DCAF17, VPS37A,
G3BP1, OGFOD1, PRMT3, RPE, LMAN1, BFAR, QRSL1, RARS2, SLC1A1, TENT5A, TNPO3, TRIM32, CCDC126, DPY19L3, GCC1, FKBP14, TOMM70, TMEM263, COPS8, SSR3, PAFAH1B2, ZNF749, RPP40, AASDHPPT, TRIAP1,
ZNF146, VANGL1, CSTF2T, TWF1, MANEA, PRMT9, NUFIP1, RP11-598P20.3, RLIM, NSF, USP38, MINAR1, CDC40, WDR3, TLCD5, CCNT1, ARMC8, EIF2AK4, FERRY3, PPP4R2, PTPN13, CHM, TEFM, SELENOI, PET117,
DCTN4, MBLAC2, TPMT, BZW1, ARL6, PANK2, CFAP300, ADO, MORF4L2, FBXO45, FBXO30, POLR1B, FANCB, MMADHC, LARS2, TRMT11, PCDHGA1, NUDT11, TARS1, RBM12, RPL32P29, AFG3L2, RPL7L1, PRKD3, SLC35F5,
BBS7, HBS1L, TSR1, PANX1, MRPL50, TMED7, SMARCAD1, KLHL20, CHCHD7, PHAX, CCDC138, UTP18, PKDREJ, FAM114A2, GEMIN5, G3BP2, VTA1, PDSS2, APPBP2, FASTKD3, NUP35, RP2, SIKE1, GALNT4, AC084219.2,
KDM1A, POLR1E, ZNF155, APTX, FAM216A, ENOX1, RBBP9, PCDHGB4, THNSL1, ZNF770, PDIA6, MED21, SMARCA1, MRPS35, TDG, NARS2, PRPH2, ZZZ3, EID2B, POPDC3, RRAS2, C8orf48, CISD1, ZNF572, ZNF563
